Gene list: abruption
Species: Homo sapiens
Database: Harmonizome dataset GeneRIF Biological Term Annotations
Set type: biological term
Association: gene-biological term associations from literature-supported statements describing functions of genes
Measurement: association by literature curation

Genes (14):
- AGT (angiotensinogen)
- BHMT (betaine--homocysteine S-methyltransferase)
- ENG (endoglin)
- F3 (coagulation factor III, tissue factor)
- F5 (coagulation factor V)
- GAD1 (glutamate decarboxylase 1)
- IL1RN (interleukin 1 receptor antagonist)
- MT3 (metallothionein 3)
- MTHFR (methylenetetrahydrofolate reductase)
- MTRR (5-methyltetrahydrofolate-homocysteine methyltransferase reductase)
- PROC (protein C, inactivator of coagulation factors Va and VIIIa)
- PTGS1 (prostaglandin-endoperoxide synthase 1)
- PTGS2 (prostaglandin-endoperoxide synthase 2)
- SLC19A1 (solute carrier family 19 member 1)
